Organism: Homo sapiens
Source: Harmonizome dataset Pathway Commons Protein-Protein Interactions
Set type: interacting protein
Association: protein-protein associations from low-throughput or high-throughput protein-protein interaction data
Measurement: association by data aggregation

Genes (1):
HSPB3

Gene list: BBOX1
butyrobetaine (gamma), 2-oxoglutarate dioxygenase (gamma-butyrobetaine hydroxylase) 1. This gene encodes gamma butyrobetaine hydroxylase which catalyzes the formation of L-carnitine from gamma-butyrobetaine, the last step in the L-carnitine biosynthetic pathway. Carnitine is essential for the transport of activated fatty acids across the mitochondrial membrane during mitochondrial beta-oxidation. [provided by RefSeq, Jul 2008] (NCBI Entrez Gene Database, 8424)
Link: http://www.ncbi.nlm.nih.gov/gene/8424
